regulation of vascular endothelial growth factor receptor signaling pathway
Homo sapiens, Harmonizome dataset GO Biological Process Annotations 2023

Any process that modulates the frequency, rate or extent of vascular endothelial growth factor receptor signaling pathway activity. (Gene Ontology, GO_0030947)

Link: http://amigo.geneontology.org/amigo/term/GO_0030947
Set type: biological process
Association: gene-biological process associations from curated gene annotations
Measurement: association by literature curation

Genes (23):
MT3, PTPN1, PRKD2, DAB2IP, NELL1, ITGB3, NIBAN2, EMILIN1, TMEM204, PRKCB, GRB10, ITGA5, EPN2, ARNT, CADM4, IL1B, VTN, NEDD4, PDCD6, MMRN2, HIF1A, HHEX, HGS
